Set: Coxsackievirus B6 full_polyprotein 1..2184
Species: Homo sapiens
Database: Enrichr library Virus-Host PPI P-HIPSTer 2020
Set type: human proteins that interact, or are predicted to interact, with a virus or viral protein
Resource: http://phipster.org/

Genes (116):
- APOH (apolipoprotein H)
- APP (amyloid beta precursor protein)
- ARHGEF11 (Rho guanine nucleotide exchange factor 11)
- ARHGEF4 (Rho guanine nucleotide exchange factor 4)
- ATM (ATM serine/threonine kinase)
- ATP1B1 (ATPase Na+/K+ transporting subunit beta 1)
- B2M (beta-2-microglobulin)
- BAG3 (BAG cochaperone 3)
- BRCA1 (BRCA1 DNA repair associated)
- C1R (complement C1r)
- C1S (complement C1s)
- C2 (complement C2)
- C4BPA (complement component 4 binding protein alpha)
- C6 (complement C6)
- CBX3 (chromobox 3)
- CBX5 (chromobox 5)
- CD46 (CD46 molecule)
- CD55 (CD55 molecule (Cromer blood group))
- CD8A (CD8 subunit alpha)
- CDK2 (cyclin dependent kinase 2)
- CFB (complement factor B)
- CFH (complement factor H)
- CFHR3 (complement factor H related 3)
- CFHR4 (complement factor H related 4)
- CFHR5 (complement factor H related 5)
- CMAS (cytidine monophosphate N-acetylneuraminic acid synthetase)
- CR2 (complement C3d receptor 2)
- CSMD1 (CUB and Sushi multiple domains 1)
- CSMD2 (CUB and Sushi multiple domains 2)
- CSMD3 (CUB and Sushi multiple domains 3)
- CSNK2A1 (casein kinase 2 alpha 1)
- CSNK2A2 (casein kinase 2 alpha 2)
- CTNNB1 (catenin beta 1)
- CUL1 (cullin 1)
- CUL3 (cullin 3)
- CUL4B (cullin 4B)
- DAAM1 (dishevelled associated activator of morphogenesis 1)
- EGFR (epidermal growth factor receptor)
- EIF2A (eukaryotic translation initiation factor 2A)
- EIF2AK2 (eukaryotic translation initiation factor 2 alpha kinase 2)
- ELAVL1 (ELAV like RNA binding protein 1)
- ENAH (ENAH actin regulator)
- EP300 (EP300 lysine acetyltransferase)
- ESR1 (estrogen receptor 1)
- EVL (Enah/Vasp-like)
- EZR (ezrin)
- F13B (coagulation factor XIII B chain)
- F2 (coagulation factor II, thrombin)
- FASLG (Fas ligand)
- FBLN7 (fibulin 7)
- FBXO11 (F-box protein 11)
- FMNL1 (formin like 1)
- FN1 (fibronectin 1)
- GABBR1 (gamma-aminobutyric acid type B receptor subunit 1)
- GRB2 (growth factor receptor bound protein 2)
- GSK3B (glycogen synthase kinase 3 beta)
- HLA-DMA (major histocompatibility complex, class II, DM alpha)
- ICAM1 (intercellular adhesion molecule 1)
- ICAM2 (intercellular adhesion molecule 2)
- ICAM4 (intercellular adhesion molecule 4 (Landsteiner-Wiener blood group))
- ITGA4 (integrin subunit alpha 4)
- ITSN1 (intersectin 1)
- LILRB1 (leukocyte immunoglobulin like receptor B1)
- LILRB2 (leukocyte immunoglobulin like receptor B2)
- MASP2 (MBL associated serine protease 2)
- MDM2 (MDM2 proto-oncogene)
- MEX3C (mex-3 RNA binding family member C)
- NMT1 (N-myristoyltransferase 1)
- NOTCH1 (notch receptor 1)
- NPM1 (nucleophosmin 1)
- OC90 (otoconin 90)
- PAPPA2 (pappalysin 2)
- PFAS (phosphoribosylformylglycinamidine synthase)
- RAD23B (RAD23 nucleotide excision repair protein B)
- SELE (selectin E)
- SELL (selectin L)
- SELP (selectin P)
- SEZ6 (seizure related 6 homolog)
- SEZ6L (seizure related 6 homolog like)
- SEZ6L2 (seizure related 6 homolog like 2)
- SFN (stratifin)
- SH2B2 (SH2B adaptor protein 2)
- SIRT1 (sirtuin 1)
- SMURF1 (SMAD specific E3 ubiquitin protein ligase 1)
- SOS2 (SOS Ras/Rho guanine nucleotide exchange factor 2)
- SQSTM1 (sequestosome 1)
- SRC (SRC proto-oncogene, non-receptor tyrosine kinase)
- SRPK2 (SRSF protein kinase 2)
- SRPX (sushi repeat containing protein X-linked)
- STAT1 (signal transducer and activator of transcription 1)
- STAT3 (signal transducer and activator of transcription 3)
- SUMO1 (small ubiquitin like modifier 1)
- SUMO2 (small ubiquitin like modifier 2)
- SUSD4 (sushi domain containing 4)
- SVEP1 (sushi, von Willebrand factor type A, EGF and pentraxin domain containing 1)
- TERF1 (telomeric repeat binding factor 1)
- TERF2 (telomeric repeat binding factor 2)
- TP53 (tumor protein p53)
- TPO (thyroid peroxidase)
- TRIB3 (tribbles pseudokinase 3)
- TUBB (tubulin beta class I)
- UBC (ubiquitin C)
- UBD (ubiquitin like modifier D)
- VARS1 (valyl-tRNA synthetase 1)
- VCAM1 (vascular cell adhesion molecule 1)
- VCAN (versican)
- VHL (von Hippel-Lindau tumor suppressor)
- VSTM2B (V-set and transmembrane domain containing 2B)
- WASF1 (WASP family member 1)
- YLPM1 (YLP motif containing 1)
- YWHAB (tyrosine 3-monooxygenase/tryptophan 5-monooxygenase activation protein beta)
- YWHAE (tyrosine 3-monooxygenase/tryptophan 5-monooxygenase activation protein epsilon)
- YWHAG (tyrosine 3-monooxygenase/tryptophan 5-monooxygenase activation protein gamma)
- YWHAH (tyrosine 3-monooxygenase/tryptophan 5-monooxygenase activation protein eta)
- YWHAQ (tyrosine 3-monooxygenase/tryptophan 5-monooxygenase activation protein theta)
- YWHAZ (tyrosine 3-monooxygenase/tryptophan 5-monooxygenase activation protein zeta)
